# adenylyl-sulfate reductase activity

Organism: Arabidopsis thaliana
Source: Gene Ontology annotations
Aspect: molecular function
Evidence codes: IBA biological aspect of ancestor; IDA direct assay; IEA electronic annotation

Catalysis of the reaction: A + AMP + 2 H+ + sulfite = adenosine 5'-phosphosulfate + AH2.

Genes annotated directly (3):
- APR1 (APS reductase 1): enables, IDA PMID:10712537; IDA PMID:9653199; IBA; IEA
- APR3 (APS reductase 3): enables, IDA PMID:9653199; IBA; IEA
- APR2 (5'adenylylphosphosulfate reductase 2): enables, IDA PMID:9653199; IBA; IEA

Identifier: GO:0009973
Parent terms: is a oxidoreductase activity, acting on a sulfur group of donors
